Transcription factor: Klf1 (Kruppel-like transcription factor 1 (erythroid))
Species: Mus musculus
Database: UniBind robust binding sites
Method: ChIP-seq peaks with a well-placed motif match, within 1000 bases of a transcription start site; from most of the collection's experiments

Genes with a site, most supported first (2486):
Lactb2 Ogfrl1 Smap1 Lmbrd1 Cnnm3 Inpp4a ENSMUSG00000102231 Unc50 Coa5 Tsga10 Gm26805 Lipt1 Gm5099 Rpl31 Tex30 Nab1 Mfsd6 Hibch Stk17b 1700066M21Rik 4930558J18Rik Cflar Stradb Trak2 Tmem237
ENSMUSG00000097573 Fzd7 Fam117b Cyp20a1 Raph1 Ino80d Ino80dos Fzd5 Plekhm3 Idh1 Rpe Kansl1l Acadl Bard1 Atic Zfand2b Abcb6 Dnajb2 Dnpep Stk11ip Cul3 B3gnt7 Gm28626 Pde6d Cops7b
Hjurp Erfe Asb1 Ndufa10 Dusp28 Farp2 Stk25 Gm28536 D2hgdh Gin1 Ppip5k2 Phlpp1 Gm20753 Ralb Epb41l5 Ptpn4 Tmem177 Actr3 Dars1 Cd55 ENSMUSG00000085526 ENSMUSG00000099959 Srgap2 Fam72a Elk4
Tmcc2 Ppp1r15b Gm26616 Btg2 Shisa4 Csrp1 Phlda3 Pkp1 Ddx59 9230116N13Rik Glrx2 Gm47995 Gm47996 Smg7 Lamc1 Shcbp1l Xpr1 Axdnd1 Ralgps2 ENSMUSG00000101905 Rc3h1 Gm37362 Zbtb37 Gas5 Gm26224
Gm22489 Prdx6 Pigc Gm38304 Dnm3 ENSMUSG00000066752 Nme7 Sft2d2 Tiprl Mpzl1 Pou2f1 Gm26665 Uck2 ENSMUSG00000102909 Aldh9a1 Mgst3 Hsd17b7 3110045C21Rik Uap1 Gm37748 ENSMUSG00000099119 Ppox Gm37950 Igsf8 Opn3
Chml Cep170 Adss2 Drc8 Smyd3 Ahctf1 ENSMUSG00000073486 Parp1 Acbd3 Sde2 Gm18036 Tmem63a Degs1 Trp53bp2 ENSMUSG00000073482 ENSMUSG00000102234 Aida Brox Hlx Iars2 Gm37785 Atf3 D730003I15Rik Nenf Ppp2r5a
ENSMUSG00000095504 Rcor3 Gm10516 Gm37055 Plxna2 Gm38036 A330023F24Rik Gm16897 Mthfd1l Fbxo5 Mtrf1l Pcmt1 Ginm1 B430219N15Rik Stx11 Ltv1 Hivep2 Abracl Tnfaip3 Ifngr1 Bclaf1 ENSMUSG00000069713 Slc18b1 ENSMUSG00000111970 Hint3
Ncoa7 Rwdd1 Nt5dc1 ENSMUSG00000046463 Tube1 Fam229b Rev3l Traf3ip2os1 Slc16a10 Mical1 Armc2 1700016J18Rik Foxo3 Sec63 Mcm9 Serinc1 Lims1 Septin10 Sowahc P4ha1 Micu1 Psap Tspan15 Hk1 Hk1os
Vps26a Rhobtb1 A930033H14Rik Cdk1 Specc1l Susd2 Gstt1 Chchd10 Pcnt Pttg1ip Pfkl Dnmt3l Trappc10 Cstb Bsg Gm48495 Med16 ENSMUSG00000095023 Wdr18 ENSMUSG00000095615 Abca7 Arhgap45 Polr2e Atp5f1d Midn
Pwwp3a Gamt Apc2 Adamtsl5 Tcf3 Klf16 Csnk1g2 Btbd2 Mob3a Izumo4 Sppl2b Slc39a3 Zbtb7a Pias4 Dohh Smim24 Gm16104 Mir1191b Tle6 Nopchap1 Gm25657 Prdm4 ENSMUSG00000054027 Scyl2 1500026H17Rik
Tmpo Nedd1 Amdhd1 Ccdc38 ENSMUSG00000090159 Usp44 Fgd6 Vezt Gm49628 Osbpl8 Zfc3h1 Cct2 Rap1b Dyrk2 Gm47582 Gm30539 Ctdsp2 Cdk4 Mars1 ENSMUSG00000098057 Coxfa4l2 Nxph4 Baz2a Pa2g4 Suox
Cdk2 Pym1 Bloc1s1 Limk2 Osbp2 Slc35e4 Castor1 Nf2 Ap1b1 Znrf3 Xbp1 Myl7 Ccm2 Gm24000 Tbrg4 Upp1 Ikzf1 ENSMUSG00000085652 Fbxo48 Eldr Actr2 Rab1a Cep68 Slc1a4 Sertad2
Ugp2 Gm12043 Ehbp1 Fam161a Xpo1 Usp34 Ahsa2 1700030C12Rik Gm47279 Papolg ENSMUSG00000084769 Vrk2 ENSMUSG00000068314 Rtn4 Acyp2 Hba-x Npm1 Ebf1 Gm37695 Trim41 Trim7 Ifi47 ENSMUSG00000082116 Zfp62 Mgat1
Mapk9 Mrnip Ppp2ca ENSMUSG00000093006 Vdac1 Septin8 Rad50 Lyrm7 Hint1 Anxa6 Gm2a Galnt10 Obscn Iba57 Med9 Med9os Rasd1 Pemt Rai1 Tom1l2 Drc3 Flii Mief2 Mir5100 Usp22
Aldh3a2 Ulk2 Trpv2 Map2k4 Tmem220 Ndel1 Slc25a35 Aurkb Alox12b Atp1b2 Zbtb4 Kctd11 Acap1 Eif5a Slc2a4 ENSMUSG00000105100 Phf23 Med11 Slc25a11 Rnf167 Pfn1 Gm12319 Eno3 Rpain Nup88
Med31 4930563E22Rik Ube2g1 Cluh Pafah1b1 Mnt Sgsm2 Myo1c Crk Ywhae Rflnb Blmh Git1 Trp53i13 ENSMUSG00000081924 Myo18a Dhrs13 Dhrs13os Nek8 Tlcd1 Mir7653 Proca1 Gm11437 Mrm1 Dhrs11
4930502E09Rik Ggnbp2 Myo19 Pigw Usp32 Rnft1 Cltc Trim37 Gm11491 Mir142b Mir142 Vezf1 Msi2 C030037D09Rik Dgke Tom1l1 Nme2 Acsf2 Kat7 Gm11520 Spop Zfp652 Zfp652os Igf2bp1 Gm29202
ENSMUSG00000081249 Nfe2l1 Gm11574 Mrpl45 Arhgap23 Cisd3 Pip4k2b Mir8102 Snora21 Rpl23 Lasp1 Cacnb1 Zpbp2 Cdc6 Rara Eif1 Hspb9 Rab5c Kcnh4 Stat5a Coasy Ifi35 Vat1 Mpp2 Nags
ENSMUSG00000087339 Hdac5 Mir8101 Ubtf Slc4a1 Fam187a Kansl1 Cdc27 Myl4 Kcnh6 Smarcd2 Polg2 Nol11 Prkca Arsg Slc16a6 Nherf1 Jpt1 Unc13d Wbp2 Evpl Ube2o Jmjd6 Mettl23 Gm11729
Gm11724 C1qtnf1 Engase Cbx4 ENSMUSG00000088670 0610009L18Rik Actg1 Alyref Anapc11 Aspscr1 Rac3 Ogfod3 Hexd Narf Fn3k Tbcd Sf3b6 Fkbp1b Mfsd2b Laptm4a Slc66a3 Pdia6 Hpcal1 Ywhaq Gm4419
Gm19196 Taf1b Klf11 Cys1 Adi1 Gm48809 Hbp1 Prkar2b Ccdc71l Arl4a Arl4aos Pnpla8 Gm47096 Heatr5a Sec23a Trappc6b Gm527 Fkbp3 Klhdc2 ENSMUSG00000099250 ENSMUSG00000105145 ENSMUSG00000105398 L2hgdh Dmac2l Cdkl1
ENSMUSG00000020992 Frmd6 ENSMUSG00000113900 Pcnx4 Dhrs7 Ppm1a Hif1a Hspa2 4930426I24Rik Plekhg3 Mir5135 Max Gm30025 Exd2 Srsf5 ENSMUSG00000112880 Pnma1 Abcd4 Isca2 Npc2 Acyp1 Zc2hc1c Nek9 Gpatch2l Angel1
Gtf2a1 Spata7 Ttc8 Gm10433 Gm48296 Calm1 Dicer1 Ak7 Slc25a29 Mir345 Hsp90aa1 Wdr20 Ankrd9 Gm48248 Klc1 Zfyve21 Xrcc3 Siva1 ENSMUSG00000113830 Brf1 9230104M06Rik Crip2 Crip1 Tedc1 Esyt2
Gm48079 Cdca7l Sp4 Larp4b Gm47021 Lgals8 Lyst B3galnt2 Tbce Mplkip Sugct Yae1d1 Gm48778 Stard3nl Gm42683 Trim27 Nkapl ENSMUSG00000082396 H4c12 Prss16 Abt1 H4c8 Gm11335 H1f4 H2bc4
H2ac6 ENSMUSG00000088030 ENSMUSG00000104997 H1f2 H4c1 Carmil1 ENSMUSG00000085603 Gmnn BC005537 E2f3 Agtr1a Uqcrfs1 Tubb2a Tubb2b Eci2 Cdyl Rpp40 Gm48746 Bloc1s5 Gm47400 Eef1e1 Gm47061 Hivep1 Mcur1 Tpmt
Kdm1b ENSMUSG00000097375 Ninj1 Secisbp2 Rnf44 Tspan17 Mxd3 Rgs14 Dbn1 Kif27 ENSMUSG00000021557 ENSMUSG00000114526 Isca1 ENSMUSG00000089875 Fancc Zfp367 Gm47513 Cdc14b 1810034E14Rik Gm53045 Cdk20 ENSMUSG00000113696 Cfap90 Ice1 Slc6a3
Slc12a7 Trip13 Brd9 Tppp Gm15912 Cep72 Exoc3 Ahrr Pdcd6 Cast Ell2 ENSMUSG00000114125 ENSMUSG00000114256 Pou5f2 Nr2f1os Polr3g Mblac2 Ccnh Rps23 Msh3 Dhfr Tbca Polk Cert1 Gm48133
Hexb Arhgef28 Btf3 Gm9828 Tnpo1 Pik3r1 Dimt1 Smim15 Gm15287 Arl15 Ndufs4 Nnt ENSMUSG00000116207 Hmgcs1 Rpp14 Nr1d2 Gng2 Saysd1 Kcnk5 Anxa7 Ppp3cb 1810062O18Rik Usp54 ENSMUSG00000099966 Pofut4
Ndst2 Vcl Kat6b Samd8 Dennd6a Tasor Selenok Tkt Mir3076 Prkcd Glt8d1 Spcs1 Anxa8 Glud1 Gm49024 Tspan14 ENSMUSG00000115209 Cdkn3 Cgrrf1 ENSMUSG00000061510 Gm10371 Gm49132 Gch1 Mapk1ip1l ENSMUSG00000114977
Lgals3 Dlgap5 Naa30 Tep1 Gm26782 Rnase4 Ang Rnase6 Ndrg2 Supt16 ENSMUSG00000097533 Mettl3 Ppp1r3e Zfhx2 Carmil3 Cpne6 Emc9 Rnf31 Psme2 Irf9 Rec8 Dhrs1 Nop9 Parp4 Cpap
Mphosph8 Btf3-ps18 Zmym2 Ska3 Mrpl57 Micu2 ENSMUSG00000097303 Sacs Spryd7 ENSMUSG00000102151 Dleu2 Wdfy2 Mir8098 Ctsb Mtmr9 Kctd9 Cdca2 9930012K11Rik Nudt18 Dmtn Rb1 Itm2b Esd Lrrc63 Lcp1
Tpt1 Gm4285 Rgcc Kbtbd7 Wbp4 Elf1 Tdrd3 Cln5 Fbxl3 Stk24 Clybl Prkaa1 Mtmr12 Zfp622 ENSMUSG00000115568 Fbxo43 ENSMUSG00000115811 Rnf19a Gm34150 Pabpc1 Ywhaz Rrm2b ENSMUSG00000115249 Klf10 Eif3e
Ebag9 Utp23 Rad21 Dscc1 Has2 Zhx1 Gm29394 Atad2 Tmem65 Lratd2 ENSMUSG00000097493 Cyrib ENSMUSG00000116289 St3gal1 Zfat Lynx1 Top1mt Eef1d Tigd5 Pycr3 Zfp707 Nrbp2 Plec Grina Tonsl
Kifc2 Zftraf1 Ppp1r16a Gpt Zfp7 Gm49527 1110038F14Rik Rbfox2 Apol8 Myh9 Tst Mpst Gcat Micall1 Syngr1 Mief1 Atf4 Grap2 Rbx1 Tef Tob2 Gm49476 Polr3h Xrcc6 Desi1
Srebf2 Tnfrsf13c Smdt1 Naga Pheta2 Serhl Pacsin2 Tspo Parvb Ttc38 Zbed4 Selenoo Plxnb2 Adm2 Cpt1b Chkb ENSMUSG00000079242 Gm44502 C230037L18Rik Pus7l Irak4 Cacnb3 Ddn ENSMUSG00000097414 Prkag1
Rhebl1 Dhh Lmbr1l Tuba1a Gm49450 Tuba1c Prph Nckap5l Racgap1 Cers5 Larp4 ENSMUSG00000100084 Nr4a1 Gm36026 Itgb7 Slc61a1 Sp1 Prr13 Map3k12 Gtsf1 Nlrc3 Glyr1 Ubn1 Carhsp1 Hapstr1
ENSMUSG00000087982 Rmi2 Cpped1 Marf1 Mir484 Nde1 Hic2 Gm49573 Prodh Arvcf Comt Txnrd2 Abcc5 Eif2b5 Ap2m1 Vwa5b2 Gm49748 Clcn2 Vps8 Ehhadh Ppp1r2 ENSMUSG00000116714 Tnk2 Lmln Polq
Ndufb4 Gm25140 Gsk3b Timmdc1 Arhgap31 Rmp64 Cd47 Cblb Nfkbiz Nxpe3 Pcnp St3gal6 Arl13b Usp25 Sod1 Urb1 Eva1c Synj1 A930006K02Rik Gm49626 Gm49625 Ifnar1 Ifngr2 Son Gart
Itsn1 Cryzl1 Rcan1 Gm49961 Dop1b Vps26c Brwd1 ENSMUSG00000117289 Serac1 Gtf2h5 Dynlt1b Ezr Map3k4 4732491K20Rik Lnpep Zfp53 Zfp948 Paqr4 Amdhd2 ENSMUSG00000085185 Ntn3 Ccnf Rnps1 D330041H03Rik E4f1
Syngr3 Mapk8ip3 Ift140 Cramp1 Lmf1 Stub1 Pigq Decr2 Nme4 Arhgdig Rgs11 Gm50275 Crebrf Bnip1 Gm49874 Pxt1 ENSMUSG00000117050 ENSMUSG00000117592 ENSMUSG00000117575 Pim1 Gm26885 Gm50017 Gm17572 Wiz ENSMUSG00000084600
Kank3 Cd320 Tapbp Rgl2 Gm50336 Brd2 H2-DMa Tnxb Dxo Whr1 Neu1 Msh5 ENSMUSG00000096022 Clic1 Mpig6b Ly6g6c Cchcr1 Tcf19 Tubb5 Mdc1 Nrm Ppp1r18 ENSMUSG00000098716 Mrps18b Ppp1r10
Hsp90ab1 Slc29a1 Mymx F630040K05Rik Vegfa Mad2l1bp Frs3 Gm21981 Tfeb Rab5a Sh3gl1 Tnfaip8l1 Mydgf Ticam1 Uhrf1 Kdm4b Lonp1 Gm49887 Pja2 Ppp4r1 Ralbp1 ENSMUSG00000117335 Ndufv2 Washc1 Ypel5
Slc30a6 Birc6 Atl2 Hnrnpll Map4k3 ENSMUSG00000054957 Zfp36l2 Srbd1 Foxn2 Gm20939 Crem Jcad Svil Zfp438 ENSMUSG00000063087 Osbpl1a Gm49970 Dsc2 Mapre2 Rprd1a Ercc3 Gypc Stard4 Reep5 Snhg4
Nrg2 Ankhd1 Rnf14 Gm23205 Gnpda1 Rbm27 Gm4013 Trim36 ENSMUSG00000103616 Ccdc112 Fem1c Commd10 ENSMUSG00000117588 Tnfaip8 Phax Aldh7a1 Lmnb1 Prrc1 Csnk1a1 Ablim3 Adrb2 Gm9949 Fech Malt1 Sec11c
Lman1 Chmp1b Gm50169 Mppe1 Tubb6 ENSMUSG00000091695 Tcf4 4930503L19Rik Stard6 Mbd2 Mex3c Acaa2 ENSMUSG00000088689 Gm23119 Mir6358 Pstpip2 Epg5 Slc66a2 Zfp407 Cndp2 Tmx3 Kmt5b Chka ENSMUSG00000082848 Tcirg1
Unc93b1 Tmem134 Aip ENSMUSG00000097233 Tbc1d10c Ppp1ca Gm50251 Gm50230 Ssh3 Ankrd13d Syt12 Lrfn4 Slc29a2 LOC132660285 Rab1b Klc2 ENSMUSG00000117710 Drap1 AI837181 Cfl1 Sipa1 Map3k11 Pcnx3 Gm50315 Kcnk7
Fam89b Scyl1 ENSMUSG00000043488 Neat1 ENSMUSG00000098986 Frmd8 Cdc42ep2 Capn1 Tm7sf2 Arl2 Esrra Ppp1r14b Vegfb Rcor2 Mark2 Zfta Atl3 Slc3a2 Gm25855 Gm25894 ENSMUSG00000108414 Ubxn1 Ahnak Fth1 Rab3il1
Fads3 Vwce Gcnt1 Zfand5 2410080I02Rik Apba1 Zng1 Cdc37l1 Ak3 Insl6 Brd10 Pcgf5 Cpeb3 Gm25268 Exoc6 Cep55 ENSMUSG00000069554 Slc35g1 Lcor Frat2 Pgam1 Mms19 Ubtd1 Avpi1 R3hcc1l
Sec31b Lzts2 Sfxn3 Kcnip2 Hps6 Ldb1 Pitx3 Nfkb2 Slc68a1 Wbp1l Nt5c2 Stn1 Sfr1 Gsto1 Xpnpep1 Add3 Shoc2 Bbip1 Dennd10 Prdx3 Nmt2 Frmd4a Echdc3 Fbh1 Trdmt1
ENSMUSG00000086340 Mir7655 Dnajc1 Otud1 Arhgap21 Gm13375 Myo3a Abi1 Arrdc1 Tubb4b Cysrt1 Uap1l1 Sapcd2 Camsap1 Inpp5e Surf4 Stkld1 Rexo4 Slc2a6 AA645442 Brd3 Tsc1 Ak8 Spaca9 Cfap77
Setx Sptan1 Tbc1d13 Crat Ptpa Ntmt1 Bbln Lrsam1 Rpl12 Garnl3 Cntrl Gsn Stom Ggta1 Strbp Gm13473 Nr4a2 Wdsub1 Tank Ubr3 Tlk1 Pdk1 Gpr155 ENSMUSG00000087176 Nfe2l2
E030042O20Rik Rbm45 Itga4 Itprid2 Mir130a Ube2l6 Timm10 Slc43a1 Rtn4rl2 Cnot12 Mtch2 ENSMUSG00000118479 Ptpmt1 ENSMUSG00000091037 Celf1 Lrp4 Tspan18 Trim44 Cd59b Qser1 Prrg4 Eif3m Kcna4 Slc12a6 ENSMUSG00000096764
Fsip1 Bahd1 Chst14 ENSMUSG00000084802 Dll4 Ino80 Tyro3 Mga Ehd4 Stard9 Cdan1 Pdia3 Catsper2 Ell3 Serf2 Hypk Serinc4 Spg11 Ap4e1 Itpripl1 Ciao1 Tmem127 Mertk Tmem87b Slc20a1
Gm56350 Stk35 Slc4a11 Dnaaf9 Spef1 Cdc25b Rnf24 Smox Cds2 Tmx4 Dstn Kat14 Pet117 Dtd1 Crnkl1 Cfap61 Kiz Pygb Gins1 Fkbp1a ENSMUSG00000087433 Trib3 Sox12 Tm9sf4 Asxl1
2500004C02Rik Nol4l ENSMUSG00000079001 Cbfa2t2 E2f1 ENSMUSG00000085483 Raly Map1lc3a Eif6 Gm16098 Cep250 Samhd1 Rbl1 Mybl2 Oser1 ENSMUSG00000099632 Serinc3 0610039K10Rik Ywhab Stk4 Ube2c ENSMUSG00000086453 Acot8 Zswim3 Ncoa5
Slc35h1 Rbm38 Rab22a Ppp4r1l-ps Ctsz Slco4a1 Gid8 Ppdpf Ptk6 Helz2 Zbtb46 Mrps28 Fabp5 Zfand1 Rbis Ca13 Gpr160 Zfp639 Atp11b Anxa5 1810062G17Rik Mir7009 Larp1b Elf2 Supt20
Rnf13 Gm22279 Ccnl1 Gm37305 Smc4 Trim59 Serpini1 Pdcd10 Fnip2 4930589L23Rik Plrg1 Fbxw7 Glt28d2 Gm37240 ENSMUSG00000106508 Lrba ENSMUSG00000096792 Mir7011 Sema4a Lmna Ash1l Dap3 Rusc1 ENSMUSG00000105654 Pklr
Efna1 Zbtb7b Gm15417 Pygo2 Dennd4b S100a4 S100a6 Them4 C2cd4d ENSMUSG00000105708 Celf3 Gm15264 Prune1 Mindy1 Arnt ENSMUSG00000106383 Mir7014 Ciart H2ac18 Gm20634 Gm20633 ENSMUSG00000105610 ENSMUSG00000097299 ENSMUSG00000097539 Txnip
Pex11b Gm42957 Ankrd35 Pias3 Bcl9 Fmo5 Prkab2 Gdap2 Wdr3 Tent5c ENSMUSG00000053957 Igsf3 Sike1 Nras Ppm1j Mov10 St7l Capza1 Lrif1 Gstm5 4933431E20Rik Gstm2 Ampd2 Gnai3 Cyb561d1
Sars1 Tmem167b Wdr47 Gpsm2 Stxbp3 Rnpc3 Cdc14a Slc72a1 ENSMUSG00000106125 Frrs1 Rwdd3 Sec24d Gm42969 ENSMUSG00000105116 Gm42525 Gm43355 Fam241a 9830132P13Rik Casp6 Slc9b2 Ube2d3 4930539J05Rik Ppp3ca Metap1 Pkn2
9530052C20Rik Gm43646 Lmo4 Znhit6 5730460C07Rik Plag1 Chchd7 Plekhf2 Pdp1 1700123M08Rik Decr1 Ripk2 Parail Cpne3 Usp45 Coq3 Manea Rragd Pm20d2 Pnrc1 Rngtt Gm11934 Cfap206 Dnaja1 Mir207
Smu1 ENSMUSG00000094959 ENSMUSG00000095871 Mir5123 B4galt1 Bag1 Chmp5 Aqp3 ENSMUSG00000065873 Dcaf12 Myorg Dnajb5 Atosb ENSMUSG00000096974 ENSMUSG00000087142 Tpm2 Gba2 Rgp1 Glipr2 Tmod1 Ncbp1 Tstd2 Ctnnal1 Txn1 Atp6v1g1
Megf9 Snapc3 Gm25899 Plin2 Dennd4c Acer2 Leprot Dhcr24 Ttc4 Lrrc42 Ift25 Czib Cpt2 Scp2 Rab3b Osbpl9 Nsun4 Ccdc163 Mmachc Hpdl Urod Rps8 Snord55 Tmem53 Armh1
Slc6a9 B4galt2 Gm12841 Artn Hyi Elovl1 Slc2a1 Ermap Edn2 Cap1 Mycl Pabpc4 Meaf6 Gm12932 Zc3h12a Lsm10 Thrap3 Tekt2 Ago3 Yars1 S100pbp Nhsl3 Sync Zbtb8a Khdrbs1
Tinagl1 Epb41 ENSMUSG00000070717 ENSMUSG00000077323 Gm28872 Trnau1ap Xkr8 Map3k6 Tent5b Gpn2 Cnksr1 Paqr7 Aunip Maco1 Rhd Tmem50a Syf2 Clic4 Rcan3 Hmgcl Gale Eloa Id3 Asap3 Hnrnpr
ENSMUSG00000101493 Pink1 ENSMUSG00000098364 Capzb Mir7020 ENSMUSG00000086159 Crocc Szrd1 Casp9 Pramel12 Mthfr Clcn6 Fbxo44 Fbxo2 Ubiad1 Pgd Pik3cd Spsb1 Gpr157 Rere Klhl21 Gm9768 Plekhg5 Espn Acot7
Smim1 Tprg1l Tmem240 1500002C15Rik ENSMUSG00000098638 Dvl1 C1qtnf12 Ptpn12 5031425E22Rik Hycc1 ENSMUSG00000086769 Fastk Tmub1 ENSMUSG00000105858 Agap3 ENSMUSG00000104190 Nub1 1700096K18Rik Ube3c Slc35f6 Mir5625 Ost4 Slc5a6 Atraid Cad
Zfp512 ENSMUSG00000106950 Ppp1cb Gm43312 Ywhah Spon2 Ctbp1 Slbp ENSMUSG00000106834 Letm1 Tnip2 Sh3bp2 Add1 Mir7036b Slc75a1 Acox3 Tbc1d14 D5Ertd579e Wdr1 Cpeb2 Qdpr Ncapg 1600023N17Rik 8030423F21Rik Pi4k2b
Anapc4 Klf3 Ugdh Gm42466 Slain2 ENSMUSG00000052154 Sgcb Gm43799 Usp46 Epha5 Cenpc1 Uba6 Ythdc1 Rufy3 Dck Cdkl2 Naaa Nup54 Ccng2 Paqr3 Hnrnpd Lin54 1700016H13Rik Gm43592 Pcgf3
Tmem175 Gak Dgkq Idua Gm15788 Fbrsl1 Gm42596 Pus1 Miat ENSMUSG00000099010 Cryba4 Sart3 Iscu Coro1c Ssh1 Kctd10 Ube3b Gm57857 Rpl37rt Dynll1 ENSMUSG00000086368 Srsf9 Wsb2 Fbxo21 ENSMUSG00000088085
Gm43274 Slc8b1 Drc10 Tpcn1 Oas3 Gm43069 Hectd4 Atxn2 Sh2b3 Tctn1 Vps29 Rad9b Camkk2 Gm43684 Anapc5 Rnf34 Orai1 ENSMUSG00000106555 Rhof Gm38102 AI480526 Mlxip Gm15747 Diablo Gm49027
Kntc1 Rsrc2 Ogfod2 ENSMUSG00000085433 Pitpnm2 Cdk2ap1 Sbno1 ENSMUSG00000099144 Kmt5a Ddx55 Ccdc92 Zfp664 Aacs Stx2 Psph Cct6a Sumf2 Vkorc1l1 Kctd7 Limk1 Abhd11 Gm43372 Stx1a Baz1b Nsun5
Por Tmem120a Ssc4d Plod3 Znhit1 Trim56 Pop7 9130604C24Rik Gnb2 Epo Tfr2 Nyap1 Mepce Dnaaf5 ENSMUSG00000086873 Sun1 Cox19 Cyp2w1 Gpr146 Micall2 Mafk Snx8 Chst12 Ap5z1 Radil
Actb Rbakdn Rac1 Bhlha15 Tecpr1 Gm43267 Bri3 Baiap2l1 Dmrt1i Trrap Smurf1 Zfp655 Rnf6 Usp12 ENSMUSG00000104845 Gtf3a Lnx2 Polr1d Pomp Uspl1 Mm2pr Pon2 Asns Tmem168 Gcc1
Arf5 Snd1 Impdh1 Ahcyl2 Smkr-ps Rncr4 Wdr91 Nup205 Stmp1 Mtpn Trim24 Fmc1 Luc7l2 Mrps33 Kel Hnrnpa2b1 Cbx3 Znrf2 Nod1 Avl9 Fkbp9 Pyurf Lancl2 Snca Rpia
Chmp3 ENSMUSG00000107406 Kdm3a Reep1 Vamp8 Capg Tmsb10 Or6g1-ps1 Pole4 Tlx2 Dctn1 Tet3 Nagk Smyd5 Add2 Pcyox1 Gm28720 Gm43936 Mxd1 Anxa4 Gm44417 Gm43904 Rab43 Abtb1 Gm15612
Mcm2 Txnrd3 Zxdc Slc41a3 Nup210 Nr2c2 Uba3 Rybp Cpne9 Brpf1 Gm43935 Tada3 Arpc4 Creld1 Plxnd1 Marchf8 Gm44957 Hnrnpf ENSMUSG00000042087 Gm43863 Dcp1b Erc1 Rad52 ENSMUSG00000097831 Kdm5a
Mir200c Mir141 Gm15884 Gm29008 Spsb2 Ptms Mlf2 Gapdh Cd9 ENSMUSG00000101162 Gpr19 2810454H06Rik Cdkn1b Lockd Hebp1 Pyroxd1 Caprin2 Amn1 Tsen34 Mboat7 Zfp787 Gm45841 Zfp78 Zfp28 Bbc3
Zc3h4 Slc1a5 Ptgir ENSMUSG00000108807 Dmwd Mir3100 Six5 Meiosin Gipr Eml2 Mir330 Vasp Gm45167 Gemin7 Zfp296 Clasrp Relb Kcnn4 Smg9 Rps19 Dedd2 ENSMUSG00000108523 Erf Tgfb1 Cyp2s1
Gm46015 Gm44924 Blvrb Sertad3 Sertad1 Prx ENSMUSG00000087371 Dyrk1b Zfp36 Gmfg Samd4b Pak4 Hnrnpl Ryr1 Yif1b Zfp568 Zfp82 Zfp382 Usf2 ENSMUSG00000097750 Uba2 Pdcd2l Garre1 Rhpn2 Ankrd27
Rgs9bp 1700028J19Rik 2410002F23Rik Gm28496 Emc10 Garin5a Spib Pold1 Nr1h2 Atf5 ENSMUSG00000074141 Nup62 Pnkp Prmt1 Scaf1 Pih1d1 Aldh16a1 Dkkl1 Bax Gm45564 Bcat2 Tmem143 Syngr4 Emp3 Gm5331
Uevld E2f8 Gm2788 Htatip2 Svip Cyfip1 Klf13 Gm45052 Tars3 Chsy1 Mef2a Gm44734 Isg20 Mfge8 Abhd2 ENSMUSG00000108387 Gm44639 Gm21057 Gm45203 Gm45206 Prc1 Iqgap1 Wdr73 Alpk3 Platr32
Tlnrd1 Mesd Gm49493 Abhd17c ENSMUSG00000097016 Zfand6 2610206C17Rik Tmem126b Pcf11 Ddias Prcp ENSMUSG00000108405 Aqp11 Capn5 Acer3 Mogat2 Arrb1 Neu3 Lipt2 ENSMUSG00000099137 Ucp2 P2ry2 Inppl1 Rhog Stim1
Or51e2 Or51f23b Smpd1 Trim3 Taf10 Tmem41b Zfp143 ENSMUSG00000073867 Wee1 Swap70 Far1 Smg1 4930583K01Rik Eef2k Ubfd1 Ears2 Aqp8 Xpo6 Rabep2 Nupr1 Prrt2 Maz Zfp553 Zfp747 Zfp764l1
Zfp688 Fus Mir3103 Bag3 2310057M21Rik Acadsb Ikzf5 Fgfr2 Ctbp2 Dhx32 Fank1 Mki67 9430038I01Rik Glrx3 Bnip3 Lrrc27 Stk32c Gm45328 Fuom Echs1 Bet1l Ric8a Pgghg Mir210 Gatd1
Cd151 Gm10575 Tspan4 Polr2l Tollip Phlda2 Dhcr7 Stxbp2 Lrrc8e Cars2 Ing1 Ankrd10 Mir7238 Slc9d1 Dcun1d2 ENSMUSG00000107742 Mcph1 Nek3 Ckap2 Slc25a15 1810012K16Rik Ap3m2 ENSMUSG00000054822 Kat6a Ank1
Nsd3 Lsm1 Bag4 Zfp703 Plpbp ENSMUSG00000091154 Wrn Purg Lonrf1 Slc25a4 Acsl1 Casp3 Primpol Irf2 Gm16675 Neil3 Wdr17 Gm45518 Tmem192 Gm45242 Sh2d4a Zfp868 Gatad2a Slc25a42 Armc6
Sugp2 Homer3 ENSMUSG00000109523 Klhl26 Rex1bd Isyna1 Gm45546 Jund Mpv17l2 Ifi30 ENSMUSG00000110575 Map1s Pgls Rab8a Gm16091 Ap1m1 Eps15l1 Gm45779 Med26 Otud4 Gab1 ENSMUSG00000109587 Tbc1d9 ENSMUSG00000074228 Scoc
Mir709 Gm37352 Lyl1 G430095P16Rik Calr ENSMUSG00000087685 Mast1 Prdx2 ENSMUSG00000118643 Hook2 Trir Fbxw9 A230103J11Rik Vps35 Orc6 Cnep1r1 Mt2 Gm45774 ENSMUSG00000110524 Nup93 Dok4 Gm31518 Setd6 Pdp2 Rrad
Gm33023 Cbfb B3gnt9 Hsf4 Nol3 Matcap1 ENSMUSG00000110611 Elmo3 Fhod1 Slc9a5 Tppp3 Hsd11b2 Esrp2 1810019D21Rik Vps4a Gm16208 Tmed6 Ist1 Zfp821 Adat1 Cmip Mphosph6 ENSMUSG00000074065 Dnaaf1 Hsdl1
Usp10 ENSMUSG00000092329 Gse1 1700016A09Rik Gins2 ENSMUSG00000097773 Fbxo31 Slc7a5 ENSMUSG00000074052 Gm15899 Cpne7 Spata2l Spire2 Tubb3 ENSMUSG00000096170 ENSMUSG00000094270 Rab4a Ccsap Gm45709 Coa6 Tmem123 Birc3 Cep126 Ccdc82 Bkgd
Taf1d Zfp560 ENSMUSG00000110910 Zfp26 Zfp266 Col5a3 Icam4 Icam5 Mir1900 Gm47079 Zglp1 Fdx2 Gm49373 Pde4a ENSMUSG00000097439 Keap1 Atg4d Kri1 Cdkn2d Slc44a2 Gm39302 ENSMUSG00000110915 Smarca4 Ldlr ENSMUSG00000097155
Kank2 Mir7083 Rab3d Ccdc159 Tmem205 Epor Acp5 Anln Bbs9 Dpy19l1 Herpud2 Gm29642 Septin7 Prdm10 4930517E14Rik Dcps Rpusd4 Sir2l1 Chek1 Msantd2 Nrgn Siae Spa17 Oaf Cbl
Abcg4 Hinfp C2cd2l Dpagt1 Hmbs Slc37a4 Rps25 Trappc4 Gm47230 Kmt2a ENSMUSG00000110773 Ube4a Rexo2 Usp28 Ttc12 Fdxacb1 Cfap68 Atm Dmxl2 Etfa Man2c1 Man2c1os Edc3 Stoml1 Nptn
Hexa Pkm Myo9a Senp8 Paqr5 Glce Mir5133 Cln6 Pias1 Dennd4a Hacd3 ENSMUSG00000095738 Parp16 Rasl12 Plekho2 Oaz2 Snx22 Snx1 Herc1 Aph1b ENSMUSG00000074232 Rab8b Bnip2 Gm28731 Mindy2
Polr2m Tmod3 Eef1a1 Cdc50a 4930429F24Rik Irak1bp1 Me1 A330041J22Rik Syncrip Dipk2a ENSMUSG00000100825 Gk5 Atp1b3 Rasa2 C430002N11Rik Stag1 Msl2 Cep63 Anapc13 Gm47416 Inhca Nphp3 Gm33054 Nudt16l2 Acy1
Abhd14b Abhd14a Tex264 6430571L13Rik Sema3b ENSMUSG00000102324 Gnai2 Sema3f Mst1r Uba7 Inka1 Apeh Gpx1 Gm37401 Qrich1 Ip6k2 Gm23034 Nckipsd Shisa5 Trex1 Cdc25a Scap Setd2 Nbeal2 Fbxl2
Crtap Dync1li1 Cmtm6 Oxsr1 Wdr48 Gm2449 Slc25a38 Rpsa Sec22c Lars2 Usp27x Gm14379 Plp2 Gata1 Porcn Mid1ip1 5730405O15Rik Usp9x Maoa Rp2 Jade3 Cdk16 Wdr44 Slc25a43 Septin6
Ocrl Bcorl1 Rbmx2 Gpc4 Pabir2 Mospd1 Rbmx Atp11c Fmr1 ENSMUSG00000098736 Cd99l2 Bgn Bcap31 Abcd1 Dnase1l1 Gab3 Tbl1x Tab3 Amer1 Msn Rlim Atrx ENSMUSG00000084645 Acsl4 Fam120c
A230072E10Rik Gpr173 3010001F23Rik Sat1 Acot9 Nhs Gm15201 Zrsr2 Tceanc Hccs Gm15246
